# retinitis pigmentosa 10

Organism: Homo sapiens
Source: Alliance of Genome Resources disease annotations
Evidence codes: IAGP association of genotype and phenotype

A retinitis pigmentosa that has material basis in mutation in the IMPDH1 gene on chromosome 7q32.

Associated genes (1):
- IMPDH1 (inosine monophosphate dehydrogenase 1): implicated, IAGP

Identifier: DOID:0110388
Synonyms: RP10
Parent terms: is a autosomal dominant disease; is a retinitis pigmentosa
